GO Molecular Function 2018
Organism: Caenorhabditis elegans
Source: WormEnrichr
Each entry lists genes annotated to a Gene Ontology molecular function.

exodeoxyribonuclease activity, producing 5'-phosphomonoesters (GO:0016895): W02F12.4, pot-2, mrt-1, pold-1, C27H6.9
tRNA-specific ribonuclease activity (GO:0004549): tsen-54, H35B03.2, popl-4, tsen-34, popl-1, tsen-2, coa-6, popl-7
amide transmembrane transporter activity (GO:0042887): aqp-8, aqp-7, aqp-1, aqp-3, aqp-2, aqp-12
ADP transmembrane transporter activity (GO:0015217): R07E3.4, C47E12.2, F25B4.7, ant-1.1, ant-1.3, ant-1.2, ant-1.4
lysophosphatidic acid acyltransferase activity (GO:0042171): acl-11, acl-1, acl-12, acl-2, acl-13, acl-14
acylglycerol O-acyltransferase activity (GO:0016411): mboa-2, acl-11, acl-1, acl-12, acl-2, acl-13, acl-14
carbon-nitrogen ligase activity, with glutamine as amido-N-donor (GO:0016884): asns-1, asns-2, qns-1, C39B5.6, gmps-1, M18.3, pyr-1
protein-DNA loading ATPase activity (GO:0033170): rfc-3, rfc-4, dscc-1, rfc-2, F44B9.8, hpr-17
oxidoreductase activity, acting on the CH-CH group of donors, quinone or related compound as acceptor (GO:0016635): sdha-2, sdha-1, mev-1, dhod-1, sdhd-1
neurotransmitter receptor activity involved in regulation of postsynaptic membrane potential (GO:0099529): glr-8, glr-5, glr-6, glr-3, glr-4
O-palmitoyltransferase activity (GO:0016416): W03F9.4, cpt-6, cpt-5, cpt-4, cpt-3, cpt-2, cpt-1
sodium:phosphate symporter activity (GO:0005436): pitr-3, pitr-4, pitr-5, pitr-6, pitr-1, pitr-2
